Organism: Mus musculus
Source: Enrichr library MGI Mammalian Phenotype Level 4 2024
Set type: genes associated with a phenotype
Resource: http://www.informatics.jax.org/

Genes (10):
Cst6 Dlg4 Dsg4 Ercc2 Gjb6 Hr Krt76 Pex3 Tm9sf4 Traf6

Set: Abnormal Sebaceous Gland Morphology MP:0000647
